Organism: Homo sapiens
Source: Enrichr library Rare Diseases AutoRIF ARCHS4 Predictions
Set type: genes associated with a disease
Resource: https://amp.pharm.mssm.edu/geneshot/

Genes (200):
A1CF, A2M, ABCB11, ABCB4, ABCC2, ABCC6, ABCG5, ABCG8, ACAA1, ACOT12, ACOX2, ACSM2A, ACSM2B, ACSM5, ADH1A, ADH4, ADH6, AFM, AGT, AGXT, AGXT2, AHSG, AKR1C4, ALB, ALDH4A1,
AMBP, AMDHD1, ANG, ANGPTL3, AOX1, APCS, APOA2, APOA5, APOB, APOC1, APOC2, APOC3, APOC4-APOC2, APOF, APOH, APOM, ARG1, ASGR1, ASGR2, BAAT, BHMT, BHMT2, C1RL, C2, C2orf72,
C3, C3P1, C4A, C4B, C4BPA, C4B_2, C5, C6, C8A, C8B, C9, CFB, CFH, CFHR2, CFHR3, CFHR4, CFHR5, CFI, CP, CPB2, CYP2A6, CYP2C18, CYP2C8, CYP2C9, CYP2D6,
CYP2E1, CYP4A11, CYP4A22, CYP4F12, CYP4F2, CYP4F3, CYP8B1, DPYS, EHHADH, ENTPD5, F11, F12, F13B, F2, F5, F7, F9, FGA, FGB, FGG, FGL1, FMO3, FMO5, FTCD, G6PC1,
GBP7, GCKR, GJB1, GLYAT, GLYCTK, GYS2, H6PD, HAO1, HAO2, HGD, HGFAC, HNF4A, HNMT, HP, HPD, HPN, HPR, HPX, HRG, HSD17B6, HYAL1, IGF2R, IL13RA1, INHBC, ITIH1,
ITIH2, ITIH3, ITIH4, KHK, KNG1, LRG1, MAT1A, MBL2, MLXIPL, MST1, MST1P2, MTND4P20, NR1H4, NR1I2, ORM1, ORM2, OTC, PAH, PC, PCK1, PCK2, PCYT2, PGLYRP2, PIPOX, PLG,
PLGLB2, PON1, POR, PROC, PRODH2, RBP4, RBP5, RP4-608O15.3, RP5-966M1.6, RRBP1, SAA4, SARDH, SDS, SEC16B, SELENOP, SEMA4G, SERPINA1, SERPINA11, SERPINA3, SERPINA4, SERPINA5, SERPINA7, SERPINC1, SERPIND1, SERPINF2,
SLC22A1, SLC22A7, SLC25A47, SLC28A1, SLC2A2, SLC38A3, SLC39A14, SLC5A9, SLCO1B1, SMLR1, TAT, TDO2, TF, TM4SF5, TMBIM1, TMPRSS6, UGT1A3, UGT1A4, UGT2B10, UGT2B27P, UGT2B4, UGT2B7, UROC1, VNN1, VTN

Gene list: Pulmonary branches stenosis
